Gene list: PMC10282748-Table 3.xls-DDR Gene List-Gene DDR1
Species: Homo sapiens
Database: Enrichr library Rummagene kinases
Study: PMC10282748
Set type: gene sets mined from supplementary tables of open-access papers
Resource: https://rummagene.com/

Genes (183):
APEX1, APEX2, ATM, ATR, ATRIP, BRCA1, BRCA2, BRIP1, CCNB1, CCNE1, CCNE2, CCNH, CDC25C, CDK1, CDK2, CDK7, CDKN1A, CDKN1B, CHEK1, CHEK2, COP1, DCLRE1C, DDB1, DDB2, DNTT,
ERCC1, ERCC2, ERCC3, ERCC4, ERCC5, ERCC6, ERCC8, EXO1, FAAP100, FAAP24, FANCA, FANCB, FANCC, FANCD2, FANCE, FANCF, FANCG, FANCL, FANCM, FEN1, GTF2H1, GTF2H2, GTF2H2C, GTF2H2C_2, GTF2H3,
GTF2H4, H2AX, HMGB1, LIG1, LIG3, LIG4, MBD4, MDC1, MDM2, MLH1, MLH3, MNAT1, MPG, MRE11, MSH2, MSH3, MSH6, MUTYH, NBN, NEIL1, NEIL2, NEIL3, NHEJ1, NTHL1, OGG1,
PALB2, PARP1, PARP2, PARP3, PARP4, PCNA, PMS2, POLB, POLD1, POLD2, POLD3, POLD4, POLE, POLE2, POLE3, POLE4, POLL, POLM, POLR2A, POLR2B, POLR2C, POLR2D, POLR2E, POLR2F, POLR2G,
POLR2H, POLR2I, POLR2J, POLR2J2, POLR2J3, POLR2K, POLR2L, PRKDC, PSMA1, PSMA2, PSMA3, PSMA4, PSMA5, PSMA6, PSMA7, PSMA8, PSMB1, PSMB10, PSMB2, PSMB3, PSMB4, PSMB5, PSMB6, PSMB7, PSMB8,
PSMB9, PSMC1, PSMC2, PSMC3, PSMC4, PSMC5, PSMC6, PSMD1, PSMD10, PSMD11, PSMD12, PSMD13, PSMD14, PSMD2, PSMD3, PSMD4, PSMD5, PSMD6, PSMD7, PSMD8, PSMD9, PSME1, PSME2, PSME4, PSMF1,
RAD23B, RAD50, RAD51, RAD52, RFC1, RFC2, RFC3, RFC4, RFC5, RPA1, RPA2, RPA3, RPS27A, SMUG1, SSBP1, TCEA1, TDG, TDP1, TP53, TP53BP1, UBA52, UBE2T, UNG, USP1, WEE1,
XAB2, XPA, XPC, XRCC1, XRCC4, XRCC5, XRCC6, ZBTB32
